GO term: acute inflammatory response
Species: Rattus norvegicus
Database: Gene Ontology annotations
Description: Inflammation which comprises a rapid, short-lived, relatively uniform response to acute injury or antigenic challenge and is characterized by accumulations of fluid, plasma proteins, and granulocytic leukocytes. An acute inflammatory response occurs within a matter of minutes or hours, and either resolves within a few days or becomes a chronic inflammatory response.
Identifier: GO:0002526
Parent terms: is a inflammatory response
Child terms with annotated genes: kinin cascade (4); acute inflammatory response to antigenic stimulus (21); acute inflammatory response to non-antigenic stimulus (1); regulation of vascular permeability involved in acute inflammatory response (3); activation of plasma proteins involved in acute inflammatory response (1); activation of blood coagulation via clotting cascade (3); acute-phase response (29)
Aspect: biological process
Evidence codes: IBA biological aspect of ancestor; IEA electronic annotation; ISO sequence orthology

Genes annotated directly (7):
- Orm1 (orosomucoid 1): involved in, IEA
- Nlrp6 (NLR family, pyrin domain containing 6): acts upstream of or within, ISO | involved in, IBA
- Acvr1 (activin A receptor type 1): involved in, ISO
- Vnn1 (vanin 1): involved in, IEA; ISO
- Sod3 (superoxide dismutase 3): involved in, ISO
- Tnfsf4 (TNF superfamily member 4): involved in, IEA; ISO
- Scn11a (sodium voltage-gated channel alpha subunit 11): involved in, ISO

Genes annotated directly: acts upstream of or within, ISO (4):
B4galt1, Eif2ak1, Lipa, Nlrp3

Further genes annotated to more specific terms (58):
Tfrc, Cxcr2, Ugt1a1, Apcs, C2cd4b, A2m, Ano6, Il1rn, Stat3, LOC134481532, Ptger3, Fga, Epo, Ephb6, Kng2, Il31ra, Lcn2, Vwf, Sigirr, Stat5b, Ahsg, Bdkrb2, F3, Icam1, Casp6,
Prcp, Ins2, Epha3, Gata3, F12, Elane, C2cd4a, Plscr1, Hpse, Tfr2, Hfe, Fcgr3a, Fcgr2a, Oprm1, Serpinc1, Il1b, Crp, Fcgr2b, Hnrnpk, Npff, Tf, Fcgr1a, Hamp, Ext1, Cd6,
Mptx1, Lbp, Itih4, Trpv1, Hif1a, Ass1, Fcer1a, Ctnnbip1
